Organism: Homo sapiens
Source: Probes & Drugs

Targets (5):
- FTL (ferritin light chain): biochemical pActivity 4.65
- GFER (growth factor, augmenter of liver regeneration): biochemical pActivity 5.56
- NPC1 (NPC intracellular cholesterol transporter 1): biochemical pActivity 5.5
- RAB9A (RAB9A, member RAS oncogene family): biochemical pActivity 5.5
- SMN1 (survival of motor neuron 1, telomeric): biochemical pActivity 4.9

Compound: PD229520
